# chr16 87834592 87853964

Organism: Homo sapiens
Source: miEAA, miRBase Cluster precursor

microRNAs (2):
- hsa-mir-11401
- hsa-mir-6775
